Organism: Rattus norvegicus
Source: Rat Genome Database Pathway Ontology annotations
Evidence codes: ISO sequence orthology

Genes annotated directly: ISO from SMPDB (23):
- Abat (4-aminobutyrate aminotransferase)
- Aldh4a1 (aldehyde dehydrogenase 4 family, member A1)
- Aldh5a1 (aldehyde dehydrogenase 5 family, member A1)
- Cad (carbamoyl-phosphate synthetase 2, aspartate transcarbamylase, and dihydroorotase)
- Cps1 (carbamoyl-phosphate synthase 1)
- Ears2 (glutamyl-tRNA synthetase 2, mitochondrial)
- Gad1 (glutamate decarboxylase 1)
- Gclc (glutamate-cysteine ligase, catalytic subunit)
- Gclm (glutamate cysteine ligase, modifier subunit)
- Gfpt1 (glutamine fructose-6-phosphate transaminase 1)
- Gls2 (glutaminase 2)
- Glud1 (glutamate dehydrogenase 1)
- Glul (glutamate-ammonia ligase)
- Gmps (guanosine monophosphate synthase)
- Gnpnat1 (glucosamine-phosphate N-acetyltransferase 1)
- Got2 (glutamic-oxaloacetic transaminase 2)
- Gpt (glutamic--pyruvic transaminase)
- Gsr (glutathione-disulfide reductase)
- Gss (glutathione synthetase)
- Nadsyn1 (NAD synthetase 1)
- Nagk (N-acetylglucosamine kinase)
- Ppat (phosphoribosyl pyrophosphate amidotransferase)
- Qars1 (glutaminyl-tRNA synthetase 1)

Pathway: succinic semialdehyde dehydrogenase deficiency pathway
A rare autosomal recessive condition resulting from mutations in the enzyme involved in the metabolism of the neurotransmitter 4-aminobutyric acid (GABA).
Identifier: PW:0001649
Synonyms: 4-hydroxybutyric aciduria pathway; gamma-hydroxybutyric aciduria pathway; SSADH pathway
Parent terms: is a inborn error of amino acid metabolism pathway
